# optic neuritis

Organism: Caenorhabditis elegans
Source: Alliance of Genome Resources disease annotations
Evidence codes: IEA electronic annotation

An optic nerve disease that results in inflammation located in optic nerve which may cause a complete or partial loss of vision.

Associated genes (8):
- gst-23 (Glutathione S-transferase): implicated via orthology, IEA based on GSTM1 (Hsa)
- sod-3 (Superoxide dismutase): implicated via orthology, IEA based on SOD2 (Hsa)
- ctl-1 (Catalase-2): implicated via orthology, IEA based on CAT (Hsa)
- sod-2 (Superoxide dismutase): implicated via orthology, IEA based on SOD2 (Hsa)
- ctl-3 (Catalase): implicated via orthology, IEA based on CAT (Hsa)
- F35A5.1 (Titin-like): marker via orthology, IEA based on NEFH (Hsa)
- ctl-2 (Peroxisomal catalase 1): implicated via orthology, IEA based on CAT (Hsa)
- gst-10 (Glutathione S-transferase P 10;glutathione transferase): implicated via orthology, IEA based on GSTM1 (Hsa)

Further genes annotated to more specific terms (17):
- chil-8 (GH18 domain-containing protein)
- ver-4 (Tyrosine-protein kinase receptor ver-4)
- K03B8.6 (uncharacterized protein)
- chil-18 (GH18 domain-containing protein)
- chil-11 (GH18 domain-containing protein)
- chil-2 (GH18 domain-containing protein)
- ver-3 (Tyrosine-protein kinase receptor ver-3)
- let-756 (Protein let-756)
- chil-24 (GH18 domain-containing protein)
- chil-23 (GH18 domain-containing protein)
- cht-1 (putative endochitinase)
- hif-1 (Hypoxia-inducible factor 1;PAS domain-containing protein)
- chil-15 (GH18 domain-containing protein)
- chil-17 (GH18 domain-containing protein)
- chil-13 (GH18 domain-containing protein)
- ver-1 (Protein ver-1)
- lev-9 (Protein lev-9)

Identifier: DOID:1210
Synonyms: anterior optic neuritis; neuropapillitis; posterior optic neuritis
Parent terms: is a optic nerve disease
Child terms with annotated genes: autoimmune optic neuritis (1); retinal edema (6); neuromyelitis optica (12)
